GO0045616 regulation of keratinocyte differentiation
Rattus norvegicus, miEAA, miRWalk GO mature

microRNAs (1):
rno-miR-494-3p
